# Atherosclerosis obliterans

Organism: Homo sapiens
Source: DisGeNET, all sources
Class: Disease or Syndrome

Score below 0.1, mostly text-mined (6):
- HMGB1 (high mobility group box 1)
- PODXL (podocalyxin like)
- MIR130A (microRNA 130a)
- MIR210 (microRNA 210)
- MIR223 (microRNA 223)
- MIR27B (microRNA 27b)

UMLS: C0852950
